# ZSCAN10 (zinc finger and SCAN domain containing 10)

Organism: Homo sapiens
Source: ChEA3 tissue library, ovary
Content: genes co-expressed with the factor in samples of this tissue

Co-expressed genes (300):
HES3 PRTG VAT1L RP11-640N20.9 WNT10B WNT8A OTX2 COL2A1 ART5 VRTN TAC3 RP1-302G2.5 LIN28A PMEL NPAS4 CER1 POU5F1 GH2 SPSB4 GET1P1 GHRH IL17B METTL15P3 CCDC166 RP11-339F13.2
RP11-641A6.5 TRIM40 MAGEB3 RP11-775L16.1 CTD-2319I12.3 FGFBP3 CTD-2319I12.9 KRT71 KRT82 MTCO2P20 RP11-779O18.2 KRT89P FRG2FP KRT90P PDLIM1P2 CCNB1IP1P1 AC064853.3 TMEM235 TBC1D3P6 CT83 ZIC2 RP11-758I14.2 TMEM247 SPINK6 OR10N1P
XRCC6P1 AC016831.6 AC073621.2 TUBB2B CTNNA1P1 SEPHS2P1 IFIT1B KRT128P KRT85 IL20 MTCO3P20 RP11-451H23.2 SNRPCP1 OR1E3 IFNA11P KRT73 RP11-1K3.1 RP11-559N14.6 SLC6A19 RP11-241F15.9 MTCO1P20 RP11-342M1.6 GTF2F2P2 IFNA2 MC5R
RPL39P38 RP11-456N14.6 GIP KRT34 RP11-94D20.1 CLYBL GSC2 CTC-295J13.3 RP11-486M3.3 AK3P4 AC004231.7 MLN IFNA22P GALR3 RP11-462B18.3 KRT43P IGLL4P RP4-680D5.4 OR10S1 TEX13B RP11-641A6.8 XXBAC-BPG111L9.11 GBX2 RP1-172B20.6 HBZ
LACTBL1 BTF3P7 ASMTL RP11-332P22.2 CLEC20A RP11-29O6.2 RP11-178C3.1 AP006288.1 PAMR1 GPR62 YBX1P5 SNX33P1 TSEN15P1 IFNA12P HAUS4 TRIM10 RP11-564A8.8 AC114814.2 EDNRB AC016831.5 BEST2 SNAPC5P1 ZNF861P RP11-132A1.6 KRT17
RP11-20B24.3 GLP2R RP11-226F19.1 DNAJB3P RP11-153F5.2 RP1-144F13.4 FNDC3CP OR8D4 CGA OR5S1P NES RP11-350D17.3 OR10AH1P KRT86 PCSK9 TULP2 NANOS2 OSBPL5 PPP1R10P1 DEFB134 CHRNA10 IMMP1LP2 RP1-102E24.9 HAUS6P2 RP11-248E9.7
TFAMP1 KB-1042C11.1 CT62 AC008746.10 AC026954.6 RP11-697E2.6 SOX21 TAGLN3 SLC25A20P1 AC140725.8 RPL7AP3 KRT127P CBLL2 RP11-83M16.4 TBC1D3P5 FGFR3P1 KRT125P KRT75 UBQLN1P1 KRT18P17 RP11-318G8.1 TUBB2A PAGE1 COX6CP18 COX4I1P1
GAPDHP48 CEACAMP3 NR6A1 GALNT2 ADM RP11-203F10.1 CIR1P3 OTUD1 DNAI2 ALPK2 OR5M14P SH2D2A RNASE13 RP4-669L17.8 GPR61 DCAF13P2 RP11-793H13.12 MAGEB2 PDXP RAB28P4 DDX18P6 SPDYE19P KLF1 SALL4P1 KRT31
SSTR1 CTC-479C5.6 WNT1 SUPT20HL1 CD274 GINS2 UQCRBP3 RP11-431K24.2 RP11-3K24.3 CTD-2568A17.1 GSG1L2 RGS2 TMPOP1 SHISA7 AC016831.3 RP11-849F2.7 CST11 CTC-311G1.2 RP11-278L15.3 OR6M3P CSHL1 CTAG2 GNG8 ASCL5 TRIM71
LHX2 MAGEA3 XPNPEP1 RAC3 RPS7P2 RP11-1259L22.2 SLC2A3 PGBD4P3 BLMH CD55 EPHA2 NKX1-2 RBPMS2 SBK2 GPR32 IFNA5 MAGEA6 MVD ADAM5 NIP7P1 KCND1 RRM2P2 RPL23AP42 RP11-565J7.1 AMELY
EXOC3L1 H1-7 IL20RB RP3-461F17.1 GYG2 TEX21P RPL21P13 MAGEA1 RP11-977G19.10 SLC25A1P1 RP11-227H4.1 CTD-2516K3.3 SYT3 RRM1 IFNWP2 NDUFA5P8 LL22NC03-80A10.11 OR11M1P NOTCH2P1 RPL7P4 BICD1P1 MT4 HMGN1P3 NT5C3B SSU72P6
AL591704.9 SYCN SPMAP1 DBX1 EPO AOC2 TMT1AP1 KRTAP13-4 PLPP7 RFPL4B GABBR1 CKAP2P1 RNF112 CNTNAP2 EPGN ZNF90P2 VN1R110P DBIL5P VN2R9P RP11-732A19.1 MUSTN1 RP11-168A11.4 RPL12P45 PRSS56 CABP2
